Curated gene-disease associations, Comparative Toxicogenomics Database
Organism: Homo sapiens
Each line gives the genes, then the name.

EPX (OMIM 261500) -> Presentey Anomaly
PRICKLE1 (OMIM 612437) -> Prickle1-Related Progressive Myoclonic Epilepsy with Ataxia
WNK3 (OMIM 309610) -> Prieto X-linked mental retardation syndrome
TPSAB1 (PMID 27749843) -> Primary Dysautonomias
DNAAF3 (OMIM 606763) -> Primary ciliary dyskinesia, 2
DNAH5 (OMIM 608644) -> Primary ciliary dyskinesia, 3
AGXT (OMIM 259900) -> Primary hyperoxaluria type 1
GRHPR (OMIM 260000) -> Primary hyperoxaluria type 2
ALS2 (OMIM 606353) -> Primary lateral sclerosis juvenile
ZBTB20 (PMID 25017102) -> Primrose syndrome
PRNP (PMID 11701772, 11994310, 17257012, 17274528) -> Prion Diseases
PGR (OMIM 264080) -> Progesterone Resistance
RRM2B (OMIM 613077) -> Progressive External Ophthalmoplegia With Mitochondrial Dna Deletions, Autosomal Dominant, 5
POLG (OMIM 157640) -> Progressive External Ophthalmoplegia with Mitochondrial DNA Deletions, Autosomal Dominant, 1
SLC25A4 (OMIM 609283) -> Progressive External Ophthalmoplegia with Mitochondrial DNA Deletions, Autosomal Dominant, 2
TWNK (OMIM 609286) -> Progressive External Ophthalmoplegia with Mitochondrial DNA Deletions, Autosomal Dominant, 3
POLG2 (OMIM 610131) -> Progressive External Ophthalmoplegia with Mitochondrial DNA Deletions, Autosomal Dominant, 4
POLG (OMIM 258450) -> Progressive External Ophthalmoplegia with Mitochondrial DNA Deletions, Autosomal Recessive
TRPM4 (OMIM 604559) -> Progressive Familial Heart Block, Type Ib
POU3F4 (OMIM 304400) -> Progressive hearing loss stapes fixation
MAPT (OMIM 260540) -> Progressive supranuclear palsy atypical
BMP4 (PMID 16809920); CEBPD (PMID 21980073); PRL (PMID 1407345, 3776530, 718334, 9617019) -> Prolactinoma
PEPD (PMID 16470701, 1972707) -> Prolidase Deficiency
RGS9 (OMIM 608415) -> Prolonged Electroretinal Response Suppression
POMC (OMIM 609734) -> Proopiomelanocortin Deficiency
CFP (PMID 10909851, 8530058) -> Properdin deficiency, X-linked
PCCA (OMIM 606054); PCCB (OMIM 606054) -> Propionic Acidemia
TP63 (OMIM 103285) -> Propping Zerres syndrome
PCSK1 (OMIM 600955) -> Proprotein Convertase 1 3 Deficiency
EHBP1 (OMIM 611868) -> Prostate Cancer, Hereditary, 12
HOXB13 (OMIM 610997) -> Prostate Cancer, Hereditary, 9
OXT (PMID 17492653) -> Prostatic Diseases
IL10 (PMID 12050565) -> Prostatitis
SOD1 (PMID 29649360) -> Protein Aggregation, Pathological
PROC (PMID 14707701, 18376272, 21445774, 33761690); PROC (PMID 14707701, 18376272, 21445774, 33761690) -> Protein C Deficiency
CAT (PMID 15865262); GSR (PMID 15865262); SOD1 (PMID 16214328) -> Protein Deficiency
CD55 (OMIM 226300) -> Protein-Losing Enteropathies
AKT1 (OMIM 176920); PTEN (PMID 11748304, 12471211, 17427195) -> Proteus Syndrome
ARX (OMIM 300004) -> Proud Syndrome
CHRM3 (PMID 22077972) -> Prune Belly Syndrome
